Organism: Escherichia coli K-12
Source: Gene Ontology annotations
Aspect: molecular function
Evidence codes: EXP inferred from experiment; IEA electronic annotation

Genes annotated directly (1):
- metF (5,10-methylenetetrahydrofolate reductase): enables, EXP PMID:11371182; EXP PMID:19610625; EXP PMID:9922232; IEA

GO term: methylenetetrahydrofolate reductase (NADH) activity
Catalysis of the reaction: (6S)-5-methyl-5,6,7,8-tetrahydrofolate + NAD+ = (6R)-5,10-methylene-5,6,7,8-tetrahydrofolate + NADH + H+.
Identifier: GO:0106312
Parent terms: is a methylenetetrahydrofolate reductase [NAD(P)H] activity
